sperm chromatin condensation (GO:0035092)
Drosophila melanogaster, FlyEnrichr library GO Biological Process GeneRIF Predicted zscore

Set type: genes predicted for the term from their co-expression with genes already linked to it

Genes (110):
Sirt2, loqs, Mst77F, CSN1a, eIF4E3, Den1, exu, Mpc1, mlt, betaTub85D, Root, park, ord, Kap-alpha1, wash, CYLD, RpL22-like, cnn, gish, tio, SA2, Pcyt2, dany, toc, RhoGEF3,
Acp26Aa, Sac1, Ube3a, mfrn, Hsp60C, jar, Cdlc2, Lkb1, Cdc7, YME1L, twin, Acam, CG33791, knon, CLIP-190, ProtB, Duba, Fancm, ana1, Prosalpha6T, Mul1, Ucp4C, Pen, Prosalpha4T1, Acp36DE,
tilB, Ntf-2r, lobo, topi, Rhau, Srpk79D, hmw, Est-6, Prx4, CG14740, Kank, Erk7, fab1, Pkd2, MCPH1, tant, Acp62F, Wee1, Miro, Cp110, orb2, yuri, sws, Clk, CG10298,
Drp1, cup, mtsh, Strip, Pi4KIIalpha, Lasp, atk, didum, mib2, bb8, Klp59C, HtrA2, cmb, chb, Ack, orb, mei-S332, endos, Klp59D, ATP7, capu, Cul3, spir, Usp47, Ebp,
Ubi-p63E, kermit, mil, achi, kat-60L1, GstS1, vis, ms(3)K81, Vps8, SP
